Organism: Xenopus laevis
Source: Gene Ontology annotations
Aspect: molecular function
Evidence codes: ISS sequence or structural similarity

Genes annotated directly (1):
- acvr2a.L: enables, ISS

GO term: activin receptor activity
Combining with activin and transmitting the signal from one side of the membrane to the other to initiate a change in cell activity. Activin is one of two gonadal glycoproteins related to transforming growth factor beta.
Identifier: GO:0017002
Synonyms: activin-activated receptor activity
Parent terms: is a transmembrane receptor protein serine/threonine kinase activity
